Candidatus Methanomassiliicoccus intestinalis Issoire-Mx1: curated Gene Ontology annotations
Source: UniProt-GOA
Evidence codes: EXP inferred from experiment

homoserine O-acetyltransferase activity (molecular function, GO:0004414)
- metAA (Homoserine O-acetyltransferase): enables, EXP PMID:28581482
